positive regulation of growth
Drosophila melanogaster, Gene Ontology annotations

Any process that activates or increases the rate or extent of growth, the increase in size or mass of all or part of an organism.

Identifier: GO:0045927
Synonyms: up regulation of growth; up-regulation of growth; upregulation of growth
Parent terms: is a regulation of growth; is a positive regulation of biological process
Regulates: positively regulates growth
Child terms with annotated genes: positive regulation of cell growth (45); positive regulation of growth rate (1); positive regulation of developmental growth (107)
Aspect: biological process
Evidence codes: IGI genetic interaction; IMP mutant phenotype

Genes annotated directly (14):
- tkv (thickveins): involved in, IMP PMID:21238929
- wap (wings apart): involved in, IMP PMID:23955303
- Myc (Myc): involved in, IMP PMID:20937797
- mir-ban (bantam): involved in, IMP PMID:21238929
- dachs (dachs): involved in, IMP PMID:16735478
- CycG (Cyclin G): involved in, IMP PMID:26274446
- tai (taiman): involved in, IMP PMID:26143992
- yki (yorkie): involved in, IMP PMID:21238929; IMP PMID:30032991
- Nipped-B (Nipped-B): involved in, IMP PMID:26544867
- 14-3-3epsilon (14-3-3epsilon): involved in, IMP PMID:18665908
- chico (chico): involved in, IMP PMID:26119340
- mnb (minibrain): involved in, IMP PMID:23955303
- Sgsf (Salivary gland-derived secreted factor): involved in, IMP PMID:35196492
- Hcf (Host cell factor): involved in, IGI with Myc PMID:20937797

Further genes annotated to more specific terms (117):
- Abp1 (Actin binding protein 1)
- Actbeta (Activin-beta)
- Akt (Akt kinase)
- Ank2 (Ankyrin 2)
- Arfip (Arfaptin)
- Arp2 (Actin-related protein 2)
- Arp3 (Actin-related protein 3)
- atl (atlastin)
- bchs (blue cheese)
- btl (breathless)
- btsz (bitesize)
- bun (bunched)
- cac (cacophony)
- caz (cabeza)
- Cdk4 (Cyclin-dependent kinase 4)
- CG42638 (uncharacterized protein)
- CG7423 (uncharacterized protein)
- chic (chickadee)
- cpb (capping protein beta)
- CycD (Cyclin D)
- dar1 (dendritic arbor reduction 1)
- dco (discs overgrown)
- Desat1 (Desaturase 1)
- dlg1 (discs large 1)
- dpp (decapentaplegic)
- dsh (dishevelled)
- ebi (ebi)
- Egfr (Epidermal growth factor receptor)
- ey (eyeless)
- fz (frizzled)
- gbb (glass bottom boat)
- Gbp1 (Growth-blocking peptide 1)
- HDAC3 (Histone deacetylase 3)
- Hipk (Homeodomain interacting protein kinase)
- Hph (HIF prolyl hydroxylase)
- Hr4 (Hormone receptor 4)
- Hr51 (Hormone receptor 51)
- htl (heartless)
- Ilp2 (Insulin-like peptide 2)
- Ilp6 (Insulin-like peptide 6)
- InR (Insulin-like receptor)
- jub (Ajuba LIM protein)
- kis (kismet)
- lic (licorne)
- Lnk (Lnk)
- Mad (Mothers against dpp)
- mbt (mushroom bodies tiny)
- Med (Medea)
- mir-219 (mir-219 stem loop)
- mir-315 (mir-315 stem loop)
- mir-8 (mir-8 stem loop)
- mRpL12 (mitochondrial ribosomal protein L12)
- mTor (mechanistic Target of rapamycin)
- Nf1 (Neurofibromin 1)
- nmo (nemo)
- Octbeta2R (Octopamine beta2 receptor)
- Orct2 (Organic cation transporter 2)
- p38b (p38b MAP kinase)
- p53 (p53)
- Pak (p21-activated kinase)
- pcm (pacman)
- Pdk1 (Phosphoinositide-dependent kinase 1)
- Pi3K92E (Phosphatidylinositol 3-kinase 92E)
- PICK1 (Protein interacting with C kinase 1)
- pico (pico)
- PIP4K (Phosphatidylinositol 5-phosphate 4-kinase)
- pk (prickle)
- pnut (peanut)
- puf (puffyeye)
- Rac1 (Rac1)
- RagA-B (Ras-related GTP binding A/B)
- raptor (raptor)
- Rassf (Ras association family member)
- Rheb (Ras homolog enriched in brain)
- RhoGAP68F (Rho GTPase activating protein at 68F)
- RhoGAP92B (Rho GTPase activating protein at 92B)
- rictor (rapamycin-insensitive companion of Tor)
- RNaseZ (Ribonuclease Z)
- S6k (Ribosomal protein S6 kinase)
- sax (saxophone)
- Sdc (Syndecan)
- Sec8 (Secretory 8)
- Seipin (seipin)
- shot (short stop)
- simj (simjang)
- Sin1 (SAPK-interacting protein 1)
- sl (small wing)
- Smn (survival motor neuron)
- Smox (Smad on X)
- sNPF (short neuropeptide F precursor)
- sNPF-R (short neuropeptide F receptor)
- Snx16 (Sorting nexin 16)
- spas (spastin)
- spict (spichthyin)
- srl (spargel)
- ssp (sunspot)
- stan (starry night)
- stau (staufen)
- step (steppke)
- Synd (Syndapin)
- Tcs5 (Threonyl-carbamoyl synthesis 5)
- Tctp (Translationally controlled tumor protein)
- Torsin (torsin)
- trio (trio)
- Trpml (Transient receptor potential cation channel, mucolipin)
- tsl (torso-like)
- upd2 (unpaired 2)
- Vang (Van Gogh)
- Vav (Vav guanine nucleotide exchange factor)
- vito (viriato)
- Wbp2 (WW domain binding protein 2)
- Wdr24 (WD repeat domain 24)
- wg (wingless)
- wit (wishful thinking)
- wnd (wallenda)
- Wnt5 (Wnt oncogene analog 5)
- Zyx (Zyxin)
